glucose homeostasis
Drosophila melanogaster, Gene Ontology annotations

Any process involved in the maintenance of an internal steady state of glucose within an organism or cell.

Identifier: GO:0042593
Parent terms: is a carbohydrate homeostasis
Child terms with annotated genes: intracellular glucose homeostasis (11)
Aspect: biological process
Evidence codes: IBA biological aspect of ancestor; IEA electronic annotation; IGI genetic interaction; IMP mutant phenotype

Genes annotated directly (42):
- Actbeta (Activin-beta): involved in, IMP PMID:28178568
- AdipoR (Adiponectin receptor): involved in, IMP PMID:23874700
- Akh (Adipokinetic hormone): involved in, IMP PMID:25994086; IMP PMID:28178568
- AkhR (Adipokinetic hormone receptor): involved in, IMP PMID:28178568
- Ald1 (Aldolase 1): involved in, IMP PMID:25994086
- Aps (Aps pyrophosphatase): involved in, IMP PMID:26168034
- ATPCL (ATP citrate lyase): involved in, IMP PMID:25994086
- boss (bride of sevenless): involved in, IMP PMID:18832180
- CG33722 (uncharacterized protein): involved in, IBA
- CG8093 (uncharacterized protein): involved in, IMP PMID:38782979
- chico (chico): involved in, IMP PMID:25994086
- CkIalpha (Casein kinase Ialpha): involved in, IMP PMID:25994086
- Desat1 (Desaturase 1): involved in, IMP PMID:23355467
- Eno (Enolase): involved in, IMP PMID:25994086
- ey (eyeless): involved in, IMP PMID:25994086
- foxo (forkhead box, sub-group O): involved in, IMP PMID:18234213
- Gapdh2 (Glyceraldehyde 3 phosphate dehydrogenase 2): involved in, IMP PMID:25994086
- Glut1 (Glucose transporter 1): involved in, IMP PMID:25994086
- Hex-C (Hexokinase C): involved in, IMP PMID:25994086
- Hnf4 (Hepatocyte nuclear factor 4): involved in, IMP PMID:25994086
- Ilp2 (Insulin-like peptide 2): involved in, IGI with Ilp2, Ilp5, Ilp3 PMID:25994086
- InR (Insulin-like receptor): involved in, IMP PMID:22242005; IMP PMID:25472843; IBA
- ktub (king tubby): involved in, IMP PMID:23355467
- Lkb1 (Lkb1 kinase): involved in, IEA
- Lst (Limostatin): involved in, IMP PMID:25651184
- Men-b (Malic enzyme b): involved in, IMP PMID:25994086
- Mondo (mondo): involved in, IMP PMID:23355467; IMP PMID:25994086
- Pfk (Phosphofructokinase): involved in, IMP PMID:25994086
- Pgd (Phosphogluconate dehydrogenase): involved in, IMP PMID:25994086
- Pgi (Phosphoglucose isomerase): involved in, IMP PMID:25994086
- Pi3K92E (Phosphatidylinositol 3-kinase 92E): involved in, IMP PMID:25994086
- put (punt): involved in, IMP PMID:28178568
- PyK (Pyruvate kinase): involved in, IMP PMID:25994086
- Smox (Smad on X): involved in, IMP PMID:28178568
- Smvt (Sodium-dependent multivitamin transporter): involved in, IMP PMID:34830305
- sut3 (sugar transporter 3): involved in, IMP PMID:25994086
- svp (seven up): involved in, IMP PMID:29487137
- TBC1d7 (TBC1 domain family member 7): involved in, IMP PMID:29187524
- teq (Tequila): involved in, IMP PMID:26265729
- Tpi (Triose phosphate isomerase): involved in, IMP PMID:25994086
- trbl (tribbles): involved in, IMP PMID:25329475
- Uba1 (Ubiquitin activating enzyme 1): involved in, IMP PMID:25994086

Further genes annotated to more specific terms (7):
daw Hex-t1 Pepck2 Pepck1 Hex-t2 meep Hex-A
